Organism: Mus musculus
Source: miEAA, miRWalk GO mature

microRNAs (28):
mmu-let-7b-5p, mmu-miR-135b-5p, mmu-miR-149-5p, mmu-miR-150-5p, mmu-miR-15a-5p, mmu-miR-16-5p, mmu-miR-17-5p, mmu-miR-18a-5p, mmu-miR-19b-3p, mmu-miR-205-5p, mmu-miR-20a-5p, mmu-miR-20b-5p, mmu-miR-214-3p, mmu-miR-216a-5p, mmu-miR-217-5p, mmu-miR-219a-5p, mmu-miR-21a-5p, mmu-miR-223-3p, mmu-miR-297a-5p, mmu-mir-29a, mmu-miR-31-5p, mmu-miR-324-3p, mmu-miR-340-5p, mmu-miR-362-5p, mmu-miR-425-5p,
mmu-miR-486a-5p, mmu-miR-7b-5p, mmu-miR-93-5p

microRNA set: GO0005161 platelet derived growth factor receptor binding
